GO term: SWI/SNF complex
Species: Schizosaccharomyces pombe
Database: Gene Ontology annotations
Description: A SWI/SNF-type complex that contains 8 to 14 proteins, including both conserved (core) and nonconserved components; contains the ATPase product of the yeast SNF2 or mammalian SMARCA4/BAF190A/BRG1 gene, or an ortholog thereof.
Identifier: GO:0016514
Synonyms: SWI-SNF complex
Parent terms: is a SWI/SNF superfamily-type complex
Aspect: cellular component
Evidence codes: IBA biological aspect of ancestor; IDA direct assay; IEA electronic annotation; IPI physical interaction

Genes annotated directly (12):
- arp42 (SWI/SNF and RSC complex subunit Arp42): part of, IDA PMID:18622392; IPI PMID:18622392; IBA
- arp9 (SWI/SNF and RSC complex subunit Arp9): part of, IDA PMID:18622392; IPI PMID:18622392
- snf22 (SWI/SNF ATP-dependent chromatin remodeler Snf22): part of, IDA PMID:18622392; IPI PMID:18622392
- snf30 (SWI/SNF complex subunit Snf30): part of, IDA PMID:18622392; IPI PMID:18622392
- snf5 (SWI/SNF complex subunit Snf5): part of, IDA PMID:18622392; IPI PMID:18622392
- snf59 (SWI/SNF complex subunit Snf59): part of, IDA PMID:18622392; IPI PMID:18622392; IBA
- sol1 (SWI/SNF complex subunit Sol1): part of, IDA PMID:17508131; IDA PMID:18622392; IPI PMID:18622392; IBA
- ssr1 (SWI/SNF and RSC complex subunit Ssr1): part of, IDA PMID:18622392; IPI PMID:18622392; IBA; IEA
- ssr2 (SWI/SNF and RSC complex subunit Ssr2): part of, IDA PMID:18622392; IPI PMID:18622392; IBA
- ssr3 (SWI/SNF and RSC complex subunit Ssr3): part of, IDA PMID:18622392; IPI PMID:18622392; IBA
- ssr4 (SWI/SNF and RSC complex subunit Ssr4): part of, IDA PMID:18622392; IPI PMID:18622392
- tfg3 (TFIID, TFIIF, Ino80, SWI/SNF, and NuA4 complex YEATS family subunit Tfg3): part of, IDA PMID:18622392; IPI PMID:18622392; IBA
